ZFP42 (ZFP42 zinc finger protein)
Homo sapiens, DoRothEA, low-confidence levels D and E

Confidence scale: A (highest, curated) to E (lowest, predicted from motifs or co-expression)

Confidence E, positive mode of regulation (359):
ILF3, KARS1, AMPH, CSNK1A1L, FBXL13, CKLF, RAPGEF4, ZNF577, SKAP2, DHPS, CREBRF, SSX3, KNL1, SUCLA2, USP3, LMLN, PLPP4, ZFP91, TAF3, ZNF185, MAU2, IMPG1, PKM, AFG1L, UBE2L3,
ZWILCH, ARAP1, CTCF, JPT1, CHTOP, SNRPA, ZNF350, ATP7B, APIP, RBM4, CSTF3, GEMIN6, SMARCD1, ISCA2, FBXO38, ZNF207, ZC3H4, ANKRD30BL, ZNF524, MRPS7, MMADHC, ARCN1, HNRNPUL1, MFSD11, ATP6V0C,
MAGEA4, PIK3C2A, LPXN, MED12, NUP88, ZNF587B, FAM117A, AP1G1, RAB41, SLC39A7, SLC6A16, CKLF-CMTM1, PTCD2, ABHD12, VBP1, DAZ3, TYW2, CHD3, TM9SF4, COPS6, SLIRP, FAF2, RPL4, ZNF585A, GALC,
CHD5, PTBP2, NPC2, DAZ2, CLPB, KAT6B, TAF1D, ETAA1, SRRM2, FDXACB1, SOCS5, TPGS1, ATRX, ARPP19, SZRD1, CDK5RAP2, BTBD2, ALG11, ELOB, PLEKHG6, UBXN7, DLG1, DEAF1, DPAGT1, RAB1A,
ASPSCR1, ZNF689, NDUFB1, DOHH, RBM41, PUM2, SRP72, DAZ1, WDR13, DAP3, BUD23, PCF11, SUGP1, PICALM, BSCL2, ZBTB11, DDX17, ZNF613, LEMD3, TET2, KAT6A, GPBP1L1, COMMD9, TENT5D, MAST2,
PCNX1, ZNF586, TEPSIN, NDUFAF8, LRCH3, ZNF154, MAML1, HSPA8, UBC, CUX1, RAD21, FARS2, CCDC25, DMBT1, DNAJB4, AURKA, CDC23, COQ5, ADNP, ZNF329, DCAF15, CATSPERG, TSLIG1, RXRB, NDUFS6,
UTP14C, CENPO, COX8A, CCNL2, ZNF559, CLDN25, SMC3, INTS8, ALG1, MESD, RPL3, SNX2, VILL, TMEM80, HSD17B3, MED4, ZNF764, SGMS1, C2CD5, VPS11, NET1, ATG4B, GNL3L, FBXL3, CCR3,
WAC, LUC7L3, MRPS18A, RBBP4, THAP4, ACO2, ZNF615, DAXX, MRPS27, RALA, TBC1D17, SRRM1, RPRD2, SPATA24, AUP1, PPP2R2D, CPSF2, DGCR2, HTRA2, NCOA3, ZNF318, DRC9, SCYL3, TRIR, FIZ1,
LYRM4, CFL2, ANO1, SRSF2, PHF5A, THOC2, CLN6, GLYCTK, DNAH17, DHX15, SERPINA4, KLF7, TCEANC, CIPC, SP3, BTBD7, NUP50, CIAPIN1, SLTM, FUBP1, TFG, DSG1, DOCK1, USP1, WDR48,
PRDM10, SMYD5, KANSL1, STOM, ZNF300, PFDN4, RUBCNL, RPAIN, GGA3, USP26, SCAPER, BTRC, CAMTA1, TAF9B, NFYB, KPNA5, PTPRO, ATF4, LRRC73, RPS27, DAZ4, COQ9, MRPS24, KDM2A, BRD4,
CPEB1, TAF4, CCAR1, CCDC71L, ZCCHC4, NARS1, MIOS, USP34, ANAPC7, NCOR1, SCN2A, WDR7, HNRNPCL3, BTF3L4, ZNF574, OR2T12, TIGD7, EIF4G2, ASH1L, MUC6, RAB3GAP1, RPN1, SPINT3, ZNF587, NSD1,
OR2T8, TXNL1, CCDC117, RUFY1, OR6B1, KAT7, TXK, ADORA2A, TRMT13, RBM39, KPTN, HEXIM2, VAMP2, TOR1A, EMG1, MED18, MTX3, PHB2, YWHAE, PWWP2A, PSMD8, UNC79, XPO6, FBXO9, ATP5PO,
GRIK5, UBE2G1, TUBGCP3, EXTL3, TXNDC12, ALG9, ZNF507, PPP2R2C, CD79B, CCDC124, AKT1S1, FBXO3, MANF, FAM81B, BRD2, RAF1, LCLAT1, MECP2, SRCAP, ENSA, USP7, KMT2E, MRPL35, CORIN, FEM1A,
PTRHD1, BKGD, PDGFC, ALKBH1, CNTRL, CHD2, OR2T33, S100A13, PPP6R2, DNAJC27, PCCB, ACTMAP, TJAP1, NFYC, TERF2IP, MEIS1, AP4S1, DNAJC13, SASS6, ZNF814, TASOR, ZNF559-ZNF177, TAF7L, DEDD, LATS1,
CAMLG, PPP1CC, TOMM40L, KDM5D, DYNC1LI1, PBDC1, SUMO2, UQCC2, RBM26
